Organism: Mus musculus
Source: miEAA, miRWalk GO mature

microRNAs (6):
mmu-miR-124-3p mmu-miR-17-5p mmu-miR-181a-5p mmu-miR-31-5p mmu-miR-425-5p mmu-miR-503-5p

microRNA set: GO0048645 organ formation
